Organism: Homo sapiens
Source: miEAA, NPInter mature

microRNAs (4):
- hsa-miR-135b-5p
- hsa-miR-149-3p
- hsa-miR-338-3p
- hsa-miR-670-5p

microRNA set: CTD-2203K17.1
